Gene list: membrane lipid metabolic process (GO:0006643)
Species: Danio rerio
Database: FishEnrichr library GO Biological Process GeneRIF Predicted zscore
Set type: genes predicted for the term from their co-expression with genes already linked to it

Genes (56):
lmo4b fat1a fosab ly86 gadd45ba slc8a4a egfra il1b egr1 fgf1a mul2 tmem41b stmn4 gabrb2a abcc5 plxnb2b havcr1 flot1a appb zic1 aicda diras1b angptl1a vamp2 atp6v1b2b
fez1 hipk2 tlr1 clcn2b snap25a nr4a3 diras1a atp6v1h atp6v0cb per1b tlr20.2 asic1a kidins220b scube1 slc4a1b zic2a atp6v1aa avpr1ab pax7a acd fosl2 jun xbp1 jdp2b cacna1ab
spred2b sim1a c1qtnf4 pou4f2 ndr2 tgfb1a
